Organism: Canis lupus familiaris
Source: Gene Ontology annotations
Aspect: molecular function
Evidence codes: IBA biological aspect of ancestor

Genes annotated directly (1):
- MKNK2: enables, IBA

Further genes annotated to more specific terms (5):
- PRKCA (protein kinase C alpha)
- PRKCB (protein kinase C beta)
- PRKCD (protein kinase C delta)
- PRKCE (protein kinase C epsilon)
- PRKCG (protein kinase C gamma)

GO term: calcium-dependent protein serine/threonine kinase activity
Calcium-dependent catalysis of the reactions: ATP + a protein serine = ADP + protein serine phosphate; and ATP + a protein threonine = ADP + protein threonine phosphate.
Identifier: GO:0009931
Parent terms: is a protein serine/threonine kinase activity
Child terms with annotated genes: calcium,diacylglycerol-dependent serine/threonine kinase activity (5)
